# mood disorder

Organism: Saccharomyces cerevisiae S288C
Source: Alliance of Genome Resources disease annotations
Evidence codes: IEA electronic annotation

A cognitive disorder that involves a disturbance in mood as the predominant underlying feature.

Associated genes (3):
- HPA2 (histone acetyltransferase): implicated via orthology, IEA based on SAT1 (Hsa)
- HPA3 (D-amino-acid N-acetyltransferase): implicated via orthology, IEA based on SAT1 (Hsa)
- MIP1 (DNA-directed DNA polymerase gamma MIP1): implicated via orthology, IEA based on Polg (Mmu)

Further genes annotated to more specific terms (45):
- ALG9 (dolichyl-P-Man:Man(6)GlcNAc(2)-PP-dolichol alpha-1,2-mannosyltransferase)
- ATP7 (F1F0 ATP synthase subunit d)
- BNA4 (kynurenine 3-monooxygenase)
- CAT2 (carnitine O-acetyltransferase CAT2)
- CDC42 (Rho family GTPase CDC42)
- CIT1 (citrate (Si)-synthase CIT1)
- CIT2 (citrate (Si)-synthase CIT2)
- CIT3 (citrate (Si)-synthase CIT3)
- CMD1 (calmodulin)
- CTA1 (catalase A)
- CTT1 (catalase T)
- DAL80 (Dal80p)
- FOL2 (GTP cyclohydrolase I)
- FUS3 (mitogen-activated serine/threonine-protein kinase FUS3)
- FZO1 (mitofusin)
- GAT1 (Gat1p)
- GIN4 (protein kinase GIN4)
- GZF3 (Gzf3p)
- HSL1 (protein kinase HSL1)
- INM1 (inositol monophosphate 1-phosphatase INM1)
- INM2 (inositol monophosphate 1-phosphatase INM2)
- KCC4 (serine/threonine protein kinase)
- KSS1 (mitogen-activated serine/threonine-protein kinase KSS1)
- MPS1 (serine/threonine/tyrosine protein kinase MPS1)
- MRK1 (putative serine/threonine protein kinase MRK1)
- NTO1 (Nto1p)
- PDE2 (3',5'-cyclic-nucleotide phosphodiesterase PDE2)
- PEP4 (proteinase A)
- PHO85 (cyclin-dependent serine/threonine-protein kinase PHO85)
- PKH1 (serine/threonine protein kinase PKH1)
- PKH2 (serine/threonine protein kinase PKH2)
- QCR7 (ubiquinol--cytochrome-c reductase subunit 7)
- RIM11 (serine/threonine protein kinase RIM11)
- SAS3 (histone acetyltransferase)
- SCH9 (serine/threonine protein kinase SCH9)
- SSA1 (Hsp70 family ATPase SSA1)
- SSA2 (Hsp70 family chaperone SSA2)
- SSA3 (Hsp70 family ATPase SSA3)
- SSA4 (Hsp70 family chaperone SSA4)
- STE4 (G protein subunit beta)
- TEP1 (putative phosphatidylinositol-3,4,5-trisphosphate 3-phosphatase)
- TIF3 (Tif3p)
- UGA1 (4-aminobutyrate transaminase)
- VPS30 (beclin 1)
- YAK1 (serine/threonine protein kinase YAK1)

Identifier: DOID:3324
Synonyms: affective disorder; affective disorders; episodic mood disorder; mood disorders
Parent terms: is a cognitive disorder
Child terms with annotated genes: depressive disorder (33); bipolar disorder (15)
